ORMDL3 (Homo sapiens): relations recorded in MSigDB transcription factor motif sets

ORMDL3 has its expression controlled by CBFA2T2; CBFA2T3; CREB1; DBP; E4F1; ELF1; FOXA1; FOXF2; FOXO4; LEF1; NF1; NR1H4; REPIN1; SPI1.